Organism: Rattus norvegicus
Source: Rat Genome Database disease ontology annotations
Evidence codes: ISO sequence orthology

Genes annotated directly (2):
- Il1b (interleukin 1 beta): ISO from CTD PMID:27106250
- Pstpip1 (proline-serine-threonine phosphatase-interacting protein 1): ISO from OMIM; ISO from ClinVar PMID:11971877; ISO from CTD PMID:27106250

Disease: PAPA syndrome
A syndrome that is characterized by pyoderma gangrenosum, pyogenic arthritis, acne and suppurative hidradenitis and heterozygous mutation in the PSTPIP1 gene on chromosome 15q24.
Identifier: DOID:0080519
Synonyms: familial recurrent arthritis; FRA; PAPAS; PYOGENIC ARTHRITIS-PYODERMA GANGRENOSUM-ACNE SYNDROME; pyogenic arthritis, pyoderma gangrenosum, and acne; pyogenic arthritis, pyoderma gangrenosum, and severe cystic acne
Parent terms: is a autosomal dominant disease; is a syndrome; is a acne; is a septic arthritis; is a pyoderma gangrenosum
